Organism: Homo sapiens
Source: Rat Genome Database disease ontology annotations
Evidence codes: IAGP association of genotype and phenotype

Genes annotated directly (1):
- PIDD1 (p53-induced death domain protein 1): IAGP from ClinVar; IAGP from OMIM; IAGP from ClinVar PMID:16199547; 1 more

Disease: autosomal recessive intellectual developmental disorder 75
An autosomal recessive intellectual developmental disorder that is characterized by global developmental delay apparent from infancy or early childhood and moderate to profoundly impaired intellectual development and that has material basis in homozygous mutation in the PIDD1 gene on chromosome 11p15.
Identifier: DOID:0081234
Synonyms: Intellectual Developmental Disorder, Autosomal Recessive 75, with Neuropsychiatric Features and Variant Lissencephaly; MRT75; PIDD1-ASSOCIATED NEURODEVELOPMENTAL DISORDER; PIDD1-related condition; PIDD1-related disorder
Parent terms: is a lissencephaly; is a autosomal recessive intellectual developmental disorder
